microRNA set: GUCY1A2
Species: Homo sapiens
Database: miEAA, NPInter mature

microRNAs (5):
- hsa-miR-129-2-3p
- hsa-miR-129-1-3p
- hsa-miR-188-3p
- hsa-miR-6866-3p
- hsa-miR-494-3p
